Severe intrauterine growth retardation
Homo sapiens, Human Phenotype Ontology gene annotations

Intrauterine growth retardation that is 4 or more standard deviations below average, corrected for sex and gestational age.

Identifier: HP:0008846
Synonyms: Intrauterine growth retardation, severe; Severe prenatal growth deficiency
Parent terms: is a Intrauterine growth retardation

Genes with this phenotype in their diseases (15):
- CEP57 (centrosomal protein 57): mosaic variegated aneuploidy syndrome 2 (OMIM:614114, 1/1)
- IGF2 (insulin like growth factor 2): Silver-Russell syndrome due to 11p15 microduplication (ORPHA:231144, occasional)
- NIN (ninein): Microcephalic primordial dwarfism, Dauber type (ORPHA:319675, frequent)
- INSR (insulin receptor): Donohue syndrome (ORPHA:508, very frequent)
- IGF1 (insulin like growth factor 1): Growth delay due to insulin-like growth factor type 1 deficiency (ORPHA:73272, very frequent)
- H19 (H19 imprinted maternally expressed transcript): Silver-Russell syndrome due to 11p15 microduplication (ORPHA:231144, occasional)
- RECQL4 (RecQ like helicase 4): Baller-Gerold syndrome (OMIM:218600, 1/6)
- ERI1 (exoribonuclease 1): spondyloepimetaphyseal dysplasia, Guo-Campeau type (OMIM:620663, 1/1)
- GRB10 (growth factor receptor bound protein 10): Silver-Russell syndrome due to maternal uniparental disomy of chromosome 7 (ORPHA:96182, occasional)
- PTF1A (pancreas associated transcription factor 1a): permanent neonatal diabetes mellitus-pancreatic and cerebellar agenesis syndrome (OMIM:609069, 1/1)
- ESCO2 (establishment of sister chromatid cohesion N-acetyltransferase 2): Roberts-SC phocomelia syndrome (OMIM:268300); Roberts syndrome (ORPHA:3103, very frequent)
- POLR3A (RNA polymerase III subunit A): Wiedemann-Rautenstrauch syndrome (ORPHA:3455, very frequent)
- TBCE (tubulin folding cofactor E): hypoparathyroidism-retardation-dysmorphism syndrome (OMIM:241410, 1/1); Sanjad-Sakati syndrome (ORPHA:2323, very frequent)
- EMG1 (EMG1 N1-specific pseudouridine methyltransferase): Bowen-Conradi syndrome (ORPHA:1270, frequent)
- UBR1 (ubiquitin protein ligase E3 component n-recognin 1): Johanson-Blizzard syndrome (OMIM:243800, 1/1)
